transcription factor TFIIK complex
Xenopus laevis, Gene Ontology annotations

A transcription factor complex that forms part of the holo TFIIH complex. In Saccharomyces/human, TFIIK contains Ccl1p/Cyclin H, Tfb3p/MAT1 and Kin28p/CDK7.

Identifier: GO:0070985
Synonyms: TFIIK complex
Parent terms: is a RNA polymerase II transcription regulator complex; part of transcription factor TFIIH holo complex
Aspect: cellular component
Evidence codes: IEA electronic annotation

Genes annotated directly (2):
- ccnh.L (cyclin H L homeolog): part of, IEA
- cdk7.L (cyclin-dependent kinase 7 L homeolog): part of, IEA
